Organism: Escherichia coli K-12
Source: Gene Ontology annotations
Aspect: biological process
Evidence codes: IEA electronic annotation

Genes annotated directly (1):
- dctA (C4 dicarboxylate/orotate:H(+) symporter): involved in, IEA

GO term: malate transmembrane transport
A process in which a malate ion is transported across a membrane.
Identifier: GO:0071423
Synonyms: malate membrane transport; transmembrane malate transport
Parent terms: is a malate transport; is a carboxylic acid transmembrane transport
